microRNA set: glycine:sodium symporter activity (GO:0015375)
Species: Homo sapiens
Database: miEAA, GO Annotations indirect mature

microRNAs (101):
hsa-miR-5692c, hsa-miR-3688-3p, hsa-miR-31-3p, hsa-miR-6847-3p, hsa-miR-6766-5p, hsa-miR-548m, hsa-miR-450a-1-3p, hsa-miR-3122, hsa-miR-6756-5p, hsa-miR-4747-5p, hsa-miR-6868-3p, hsa-miR-30a-5p, hsa-miR-506-5p, hsa-miR-6124, hsa-miR-320d, hsa-miR-570-3p, hsa-miR-3671, hsa-miR-369-3p, hsa-miR-4306, hsa-miR-4483, hsa-miR-4716-5p, hsa-miR-374b-5p, hsa-miR-3616-3p, hsa-miR-4436b-3p, hsa-miR-548ag,
hsa-miR-4652-3p, hsa-miR-4662a-3p, hsa-miR-335-5p, hsa-miR-1322, hsa-miR-1272, hsa-miR-6804-5p, hsa-miR-16-5p, hsa-miR-190a-3p, hsa-miR-607, hsa-miR-548ai, hsa-miR-363-5p, hsa-miR-4644, hsa-miR-887-5p, hsa-miR-221-3p, hsa-miR-570-5p, hsa-miR-1277-5p, hsa-miR-4446-5p, hsa-miR-4803, hsa-miR-4639-5p, hsa-miR-578, hsa-miR-215-3p, hsa-miR-7-5p, hsa-miR-5583-3p, hsa-miR-4517, hsa-miR-6513-5p,
hsa-miR-103a-3p, hsa-miR-335-3p, hsa-miR-142-5p, hsa-miR-6888-3p, hsa-miR-6748-5p, hsa-miR-6832-3p, hsa-miR-329-5p, hsa-miR-4632-5p, hsa-miR-889-3p, hsa-miR-6773-3p, hsa-miR-513b-5p, hsa-miR-4726-3p, hsa-miR-7112-3p, hsa-miR-484, hsa-miR-194-5p, hsa-miR-5692b, hsa-miR-8076, hsa-miR-4743-3p, hsa-miR-4317, hsa-miR-4463, hsa-miR-2113, hsa-miR-5011-5p, hsa-miR-877-3p, hsa-miR-5590-3p, hsa-miR-6074,
hsa-miR-6880-5p, hsa-miR-3148, hsa-miR-340-5p, hsa-miR-125b-2-3p, hsa-miR-218-5p, hsa-miR-4457, hsa-miR-1293, hsa-let-7b-5p, hsa-miR-3913-5p, hsa-miR-6745, hsa-miR-548ba, hsa-miR-6735-5p, hsa-miR-664b-3p, hsa-miR-892c-5p, hsa-miR-579-3p, hsa-miR-374a-5p, hsa-miR-6879-5p, hsa-miR-185-5p, hsa-miR-4711-5p, hsa-miR-136-5p, hsa-miR-205-5p, hsa-miR-5192, hsa-miR-26b-5p, hsa-miR-3679-3p, hsa-miR-7843-5p,
hsa-miR-5196-5p
